Organism: Canis lupus familiaris
Source: Gene Ontology annotations
Aspect: biological process
Further genes annotated only to more specific terms: 315
Evidence codes: IBA biological aspect of ancestor; IEA electronic annotation; ISS sequence or structural similarity

Genes annotated directly (4):
- GHRL (ghrelin and obestatin prepropeptide): involved in, ISS; IEA
- NOS1 (nitric oxide synthase 1): involved in, IBA
- NOS2 (nitric oxide synthase 2): involved in, IBA
- NOS3 (nitric oxide synthase 3): involved in, IBA

Genes annotated directly: involved in, IEA (9):
GCLC FOXC2 SRF TIMP4 STEAP2 NPR2 HCLS1 RERG FHL2

Genes annotated directly: involved in, IBA; IEA (6):
- POR (cytochrome p450 oxidoreductase)
- TIMP1 (TIMP metallopeptidase inhibitor 1)
- TIMP2 (TIMP metallopeptidase inhibitor 2)
- TIMP3 (TIMP metallopeptidase inhibitor 3)
- NCOA4 (nuclear receptor coactivator 4)
- LOC102154527 (metalloproteinase inhibitor 1-like)

GO term: response to hormone
Any process that results in a change in state or activity of a cell or an organism (in terms of movement, secretion, enzyme production, gene expression, etc.) as a result of a hormone stimulus.
Identifier: GO:0009725
Synonyms: response to hormone stimulus
Parent terms: is a response to endogenous stimulus; is a response to chemical
Child terms with annotated genes: cellular response to hormone stimulus (265); response to prostaglandin (14); response to gonadotropin (9); response to peptide hormone (156); response to estrogen (24); response to leptin (11); response to steroid hormone (79); response to parathyroid hormone (2); response to thyroid hormone (4)
